Transcription factor: THRA (thyroid hormone receptor alpha)
Species: Homo sapiens
Database: ChEA3 tissue library, skin
Content: genes co-expressed with the factor in samples of this tissue

Co-expressed genes (300):
KANK2 ADGRA2 NFIX ZBTB47 LAMB2 TNFSF12 MTSS2 TNS2 CYB5R3 MXD4 CDIPT ARHGEF25 NUCB1 OSBPL5 NFATC4 HDAC5 SORBS3 CTDSP2 PCDHGC3 DAAM2 AEBP1 ZCCHC24 LRP1 TSPAN4 FBLN2
IGFBP4 MRC2 WDTC1 PNMA8B PLXND1 PIP5K1C LRP3 TRIOBP RAB3IL1 MGRN1 SYDE1 CTDSP1 EMILIN1 EPHX1 ABL1 MMP2 PDGFRB TMEM240 EVA1B SCARF2 ANXA6 PPP1R9B MLLT1 CRTAP COL6A2
PKN1 FLOT1 SKI ADD1 RARA LOXL1 ENG LZTS2 MEGF6 MXRA8 NFIC COL6A1 CNTNAP1 GNAI2 BTBD2 RIN3 RASA3 ABCA2 ZNF358 GNA11 BOC OS9 MRGPRF FAM20C ISLR
AKT2 LMNA VASN ZDHHC1 CLIP2 GJD3 CLEC11A ATP8B2 PACS1 PODN NAGLU MEF2D ZER1 AP2A1 GRINA TLN1 RNH1 EXOC7 SOD3 NBL1 CD248 BIN1 LRP10 RAB11FIP3 TNS1
PCDHGB7 C1R PINK1 COL16A1 MAN2B2 UBXN6 MYO1C ADAMTS2 MED16 PKD1 CIC APBB1 ST6GALNAC6 MYL9 RP11-958N24.1 CTSA CD81 PNPLA2 DVL3 SIX5 ADAM33 SLC38A10 PRKACA EFEMP2 SRPX
HSPG2 MEGF8 SLIT3 DMPK SDF4 MGAT1 PPP1R12C CUEDC1 DPP7 LMF2 ZNF865 EVC FKBP10 SELENON TMEM119 SLC39A13 NDST1 CHD3 CSF1 ATN1 PCOLCE TNFRSF1A NUMBL PLEKHO2 PALM
VAT1 NCOR2 INF2 RP11-1212A22.1 SSC5D C1QTNF5 SUN2 TBC1D9B LDB1 LTBP3 FMOD C14orf132 ZC3H7B SCYL1 ZSWIM8 CENPB PBXIP1 SLC4A2 MAP1LC3A LAMP1 PTK7 C6orf89 MTCH1 PARVA LMOD1
TLE5 RXRB PEA15 PLEKHM2 PI4KA GYPC CERCAM NR1H2 CD99L2 CTIF TP53I11 CD151 TGFB1I1 CALCOCO1 CTSF PKD1P1 IDUA CLIP3 PLPPR2 ERGIC1 PIK3R2 PCDHGA12 TOM1 GPSM1 SGSH
CORO1B INPPL1 SECTM1 ABR SNX9 TWIST2 MXRA7 PCDHGB5 FOXO4 USP20 MAP3K3 PLOD3 TMEM121 CRTC1 COL8A2 FKBP8 LRRC24 PTMS COL1A1 PFKL RCN3 CEMIP TPCN1 H6PD SHISA4
MAPK7 NFASC LZTR1 LAMA4 CAVIN1 MVP TBC1D2B RAB11B WIZ RAB5C TIMP2 HIC1 ADCY3 CLPTM1 C1QTNF1 MARVELD1 THY1 SFXN3 STAT6 RPS6KA2 CTSZ RTL8C PLD3 C1S BGN
NID1 MAPK3 AKT1 TAOK2 TBC1D17 FBLN5 MAPKAPK2 MAF1 USF2 SERPING1 RAB1B TNRC18 ANTXR1 ANGPTL2 TSC22D4 NUMA1 FBXW5 SPON2 PIP4K2B SVEP1 SCAMP4 PHF1 TBX2 OGFR VEGFB
PLXNB2 PALM2AKAP2 CPZ RNPEPL1 GDPD5 MGAT4B SUPT6H SMPD1 CUL7 NHERF2 ZMIZ1 SSBP4 MAN2B1 IL1R1 TP53I13 OAF ADRA2A CAVIN3 SERPINH1 DAPK3 HGSNAT BRI3 MMP14 TMEM184B TNS3
